PRAVASTATIN SODIUM
Homo sapiens, DGIdb

Targets (26):
- IL1B (interleukin 1 beta): PharmGKB
- LPL (lipoprotein lipase): PharmGKB
- ABCA1 (ATP binding cassette subfamily A member 1): PharmGKB
- ABCG2 (ATP binding cassette subfamily G member 2 (JR blood group)): NCI
- MMP2 (matrix metallopeptidase 2): NCI
- RHOA (ras homolog family member A): PharmGKB
- BAX (BCL2 associated X, apoptosis regulator): NCI
- MMP3 (matrix metallopeptidase 3): PharmGKB
- APOE (apolipoprotein E): PharmGKB
- SLCO1B1 (solute carrier organic anion transporter family member 1B1): GuideToPharmacology, NCI
- HLA-DRB1 (major histocompatibility complex, class II, DR beta 1): PharmGKB
- ACE (angiotensin I converting enzyme): PharmGKB
- LDLR (low density lipoprotein receptor): PharmGKB
- NPC1L1 (NPC1 like intracellular cholesterol transporter 1): PharmGKB
- APOB (apolipoprotein B): NCI
- CYP3A4 (cytochrome P450 family 3 subfamily A member 4): NCI, PharmGKB
- NOS1 (nitric oxide synthase 1): NCI
- MTTP (microsomal triglyceride transfer protein): PharmGKB
- HMGCR (3-hydroxy-3-methylglutaryl-CoA reductase): inhibitor; ChEMBL, GuideToPharmacology, TEND, TTD, TdgClinicalTrial
- ABCB1 (ATP binding cassette subfamily B member 1): NCI
- SLC10A1 (solute carrier family 10 member 1): PharmGKB
- SLCO1B3 (solute carrier organic anion transporter family member 1B3): PharmGKB
- ADAMTS1 (ADAM metallopeptidase with thrombospondin type 1 motif 1): PharmGKB
- IL2 (interleukin 2): NCI
- CACNA1S (calcium voltage-gated channel subunit alpha1 S): PharmGKB
- CLMN (calmin): PharmGKB
